# positive regulation of vascular endothelial growth factor receptor signaling pathway

Organism: Bos taurus
Source: Gene Ontology annotations
Aspect: biological process
Evidence codes: IEA electronic annotation; ISS sequence or structural similarity

Any process that activates or increases the frequency, rate or extent of vascular endothelial growth factor receptor signaling pathway activity.

Genes annotated directly (4):
- GRB10 (growth factor receptor bound protein 10): involved in, IEA
- MT3 (metallothionein 3): involved in, ISS; IEA
- PRKCB (protein kinase C beta): involved in, ISS; IEA
- PRKD2 (protein kinase D2): involved in, IEA

Identifier: GO:0030949
Synonyms: positive regulation of vascular endothelial growth factor receptor signalling pathway; positive regulation of VEGF receptor signaling pathway; positive regulation of VEGF receptor signalling pathway; up regulation of vascular endothelial growth factor receptor signaling pathway; up-regulation of vascular endothelial growth factor receptor signaling pathway; upregulation of vascular endothelial growth factor receptor signaling pathway
Parent terms: is a positive regulation of signal transduction; is a regulation of vascular endothelial growth factor receptor signaling pathway
Regulates: positively regulates vascular endothelial growth factor receptor signaling pathway
